PMC5364060-NIHMS808256-supplement-supp table1.xlsx-LS Pathways Up - Genes-Apoptosis
Homo sapiens, Enrichr library Rummagene signatures

Study: PMC5364060
Set type: gene sets mined from supplementary tables of open-access papers
Resource: https://rummagene.com/

Labelled up (42):
- TNF (tumor necrosis factor)
- BTG2 (BTG anti-proliferation factor 2)
- AVPR1A (arginine vasopressin receptor 1A)
- DCN (decorin)
- PMAIP1 (phorbol-12-myristate-13-acetate-induced protein 1)
- ISG20 (interferon stimulated exonuclease gene 20)
- FAS (Fas cell surface death receptor)
- CFLAR (CASP8 and FADD like apoptosis regulator)
- CASP8 (caspase 8)
- LEF1 (lymphoid enhancer binding factor 1)
- CDKN1A (cyclin dependent kinase inhibitor 1A)
- NEFH (neurofilament heavy chain)
- PEA15 (proliferation and apoptosis adaptor protein 15)
- CLU (clusterin)
- IL18 (interleukin 18)
- BIRC3 (baculoviral IAP repeat containing 3)
- GSN (gelsolin)
- H1-0 (H1.0 linker histone)
- HMOX1 (heme oxygenase 1)
- CDKN1B (cyclin dependent kinase inhibitor 1B)
- BAX (BCL2 associated X, apoptosis regulator)
- CDC25B (cell division cycle 25B)
- HSPB1 (heat shock protein family B (small) member 1)
- CCNA1 (cyclin A1)
- F2R (coagulation factor II thrombin receptor)
- CAV1 (caveolin 1)
- RNASEL (ribonuclease L)
- GADD45A (growth arrest and DNA damage inducible alpha)
- TGFBR3 (transforming growth factor beta receptor 3)
- SQSTM1 (sequestosome 1)
- JUN (Jun proto-oncogene, AP-1 transcription factor subunit)
- PSEN2 (presenilin 2)
- RETSAT (retinol saturase)
- BTG3 (BTG anti-proliferation factor 3)
- IL1A (interleukin 1 alpha)
- FDXR (ferredoxin reductase)
- HMGB2 (high mobility group box 2)
- GPX3 (glutathione peroxidase 3)
- ENO2 (enolase 2)
- IER3 (immediate early response 3)
- WEE1 (WEE1 G2 checkpoint kinase)
- FEZ1 (fasciculation and elongation protein zeta 1)
